Organism: Homo sapiens
Source: Harmonizome dataset PFOCR Pathway Figure Associations 2024
Set type: pathway
Association: protein-pathway associations extracted from figures in published literature
Measurement: association by literature curation

Genes (11):
ACP5, TRAF6, CTSK, ARNT, NFATC1, AHRR, DCSTAMP, AHR, AIP, ATP6V0D2, MKKS

Gene list: PMC11039397__F7
Mechanism diagram of SR1 alleviating bone lossIn the natural environment, air pollutants contain different AhR ligands (Pathway Figure Optical Character Recognition, )
Study: PMC11039397
Link: https://pfocr.wikipathways.org/figures/PMC11039397__F7.html
